Set: social
Species: Homo sapiens
Database: Harmonizome dataset GeneRIF Biological Term Annotations
Set type: biological term
Association: gene-biological term associations from literature-supported statements describing functions of genes
Measurement: association by literature curation

Genes (57):
DRD4, IL6, NR3C2, MET, CD38, MCPH1, HTR2A, FMR1, SLC2A9, DISC1, CRHR1, APP, PRL, AVP, AMY1A, SLC6A3, GRIN1, OXT, ZNF804A, OPRM1, BCHE, CFTR, CREB1, CCKBR, HTR1A,
EFHC2, COMT, NPBWR1, ASPM, NR3C1, TP53RK, DRD3, BDNF, LIPC, GTF2I, SPAST, CNNM2, TPH2, PSEN1, CXCL8, ADRB2, APTX, CASP3, SHANK3, APOE, MTOR, ANKK1, SLC13A3, ARRB2, AR,
OXTR, NOS1, AVPR1A, DRD2, VEGFA, MAOA, SLC6A4
